# hereditary spastic paraplegia 79A

Organism: Saccharomyces cerevisiae S288C
Source: Alliance of Genome Resources disease annotations
Evidence codes: IEA electronic annotation

A hereditary spastic paraplegia characterized by slowly progressive cerebellar or sensory ataxia and spasticity of the lower limbs that has material basis in heterozygous mutation in the UCHL1 gene on chromosome 4p13.

Associated genes (1):
- YUH1 (ubiquitin-specific protease YUH1): implicated via orthology, IEA based on UCHL1 (Hsa)

Identifier: DOID:0070455
Synonyms: autosomal dominant spastic paraplegia 79A; autosomal dominant spastic paraplegia 79A, with ataxia; SPG79A
Parent terms: is a autosomal dominant disease; is a hereditary spastic paraplegia
